Organism: Mus musculus
Source: Rat Genome Database disease ontology annotations
Evidence codes: IAGP association of genotype and phenotype; ISO sequence orthology

Genes annotated directly (1):
- Bsnd (barttin CLCNK type accessory beta subunit): IAGP from MouseDO; ISO from CTD; ISO from OMIM; 1 more

Disease: Bartter disease type 4A
A Bartter disease that has material basis in homozygous or compound heterozygous mutation in the BSND gene on chromosome 1p32.
Identifier: DOID:0110145
Synonyms: BARTS4A; Bartter syndrome type 4A; BARTTER SYNDROME, TYPE 4A, NEONATAL, WITH SENSORINEURAL DEAFNESS; BSND; BSND-RELATED CONDITION
Parent terms: is a sensorineural hearing loss; is a Bartter disease
